Organism: Homo sapiens
Source: GeneSigDB
Tissue: Prostate
Study organism: Human
Platform: Custom cDNA Array
Source paper: PMID 16707422, tableS1b1

Genes (48):
DSEL EDN2 ATP2B1 CCNH ACAP3 PIK3R1 CCNE2 CCNG2 LRRN1 TRIP6 TNPO3 NFKB1 PPP2R2A ID3 SNRK CAMK2N1 STBD1 MAPRE2 GNGT1 MYRIP RALB MYB TRPS1 IRF2BPL TP53INP1
DGKH SLCO2A1 GALNT3 NDN CREBZF MANEA PRKD1 RGS10 EGLN3 LIAS ST3GAL1 GATA2 MPLKIP ELF3 JAKMIP1 PPP4C SYTL2 RNF19A RP5-955M13.3 AC037193.1 MID1 DNAJC12 BARD1

Signature: Prostate_Hendriksen06_60genes
Suppl Table S1b R1881down-regulatedspotsinLNCaP 
